G protein-coupled serotonin receptor signaling pathway
Homo sapiens, Harmonizome dataset GO Biological Process Annotations 2025

Link: http://amigo.geneontology.org/amigo/term/GO:0098664
Set type: biological process
Association: gene-biological process associations from curated gene annotations
Measurement: association by literature curation

Genes (15):
- HTR4 (5-hydroxytryptamine receptor 4)
- HTR1B (5-hydroxytryptamine receptor 1B)
- GNAQ (G protein subunit alpha q)
- PLCB3 (phospholipase C beta 3)
- HTR1A (5-hydroxytryptamine receptor 1A)
- HTR5A (5-hydroxytryptamine receptor 5A)
- HTR2B (5-hydroxytryptamine receptor 2B)
- HTR1D (5-hydroxytryptamine receptor 1D)
- HTR2A (5-hydroxytryptamine receptor 2A)
- GNAO1 (G protein subunit alpha o1)
- HTR1E (5-hydroxytryptamine receptor 1E)
- GNAI1 (G protein subunit alpha i1)
- ADCY6 (adenylate cyclase 6)
- HTR2C (5-hydroxytryptamine receptor 2C)
- HTR1F (5-hydroxytryptamine receptor 1F)
